GO term: proton channel activity
Species: Xenopus laevis
Database: Gene Ontology annotations
Description: Enables the facilitated diffusion of a hydrogen ion (by an energy-independent process) involving passage through a transmembrane aqueous pore or channel without evidence for a carrier-mediated mechanism.
Identifier: GO:0015252
Synonyms: hydrogen ion channel activity
Parent terms: is a monoatomic cation channel activity; is a proton transmembrane transporter activity
Child terms with annotated genes: voltage-gated proton channel activity (2); proton-transporting ATP synthase activity, rotational mechanism (10)
Aspect: molecular function
Evidence codes: IEA electronic annotation

Genes annotated directly: enables, IEA (4):
otop1.2.L, otop3.L, otop1.S, otop2.S

Further genes annotated to more specific terms (12):
atp5f1a.L, atp5f1a.S, atp5f1b.L, atp5f1b.S, atp5f1c.L, atp5f1c.S, atp5f1d.L, atp5f1d.S, atp5po.L, atp5po.S, hvcn1.L, hvcn1.S
